Organism: Mus musculus
Source: miEAA, miRPathDB GO Biological process mature

microRNAs (1):
mmu-miR-16-5p

microRNA set: quinolinate biosynthetic process
